grape
Homo sapiens, Harmonizome dataset GeneRIF Biological Term Annotations

Set type: biological term
Association: gene-biological term associations from literature-supported statements describing functions of genes
Measurement: association by literature curation

Genes (7):
AKT1, ALOX5, ANGPT1, MAPK1, NFKB1, PIK3CA, VEGFA
